Compound: nigericin
Species: Homo sapiens
Database: DSigDB
Evidence: text mining of abstracts

Genes named with it (7):
- RHO (rhodopsin): PMID 21871461, 22641602, 23442859, 19961859, 24100316
- CDT1 (chromatin licensing and DNA replication factor 1): PMID 20444629, 20444629, 20015290, 20015290, 20015290
- CASP1 (caspase 1): PMID 23710297, 22327078, 23809161, 21508259, 23511029, 24691785
- NONO (non-POU domain containing octamer binding): PMID 22327078, 23809161, 22843689, 24691785, 20856264, 21048113
- PYCARD (PYD and CARD domain containing): PMID 22327078, 23609011, 22606244, 24006511, 24244322
- ATP8A2 (ATPase phospholipid transporting 8A2): PMID 20135687, 23710297, 20647546, 23809161, 22843689, 23456170
- AURKB (aurora kinase B): PMID 24712300, 24836908, 20655856, 20663866, 21276940
